# NatB complex

Organism: Caenorhabditis elegans
Source: Gene Ontology annotations
Aspect: cellular component
Evidence codes: IBA biological aspect of ancestor

A conserved complex that catalyzes the transfer of an acetyl group to the N-terminal residue of a protein acceptor molecule that has a Met-Glu, Met-Asp, Met-Asn, or Met-Met N-terminus. In Saccharomyces the complex includes Nat3p and Mdm20p.

Genes annotated directly (2):
- cra-1 (N-terminal acetyltransferase B complex subunit NAA25 homolog): part of, IBA
- natb-1 (N-alpha-acetyltransferase 20): part of, IBA

Identifier: GO:0031416
Synonyms: N-terminal acetyltransferase B complex
Parent terms: is a N-terminal protein acetyltransferase complex
